Organism: Mus musculus
Source: TFLink, small-scale evidence

Targets (2):
- Ren1 (renin 1 structural): inferred by curator [TRRUST]; PMID 29087512, 11564732
- Star (steroidogenic acute regulatory protein): inferred by curator [TRED]; PMID 17202159

Transcription factor: Crem (cAMP responsive element modulator)
